Set: pufas
Species: Homo sapiens
Database: Harmonizome dataset GeneRIF Biological Term Annotations
Set type: biological term
Association: gene-biological term associations from literature-supported statements describing functions of genes
Measurement: association by literature curation

Genes (17):
CYP24A1 CAMP SREBF1 LAT TNF FADS1 ADORA1 FADS2 PTGS2 PPARA SLC6A4 ABCB1 APP EZH2 SCD ADIPOQ IFNG
